microRNA set: purine nucleotide biosynthetic process
Species: Homo sapiens
Database: miEAA, miRPathDB GO Biological process mature

microRNAs (12):
hsa-miR-27a-3p, hsa-let-7b-5p, hsa-miR-1301-3p, hsa-miR-324-5p, hsa-miR-7114-5p, hsa-miR-3177-3p, hsa-miR-125a-5p, hsa-miR-744-5p, hsa-miR-324-3p, hsa-miR-125b-5p, hsa-miR-4714-5p, hsa-miR-10a-5p
